Organism: Homo sapiens
Source: Gene Ontology annotations
Aspect: biological process
Evidence codes: IDA direct assay

Genes annotated directly (2):
- LILRB1 (leukocyte immunoglobulin like receptor B1): involved in, IDA PMID:21551166
- CRP (C-reactive protein): involved in, IDA PMID:29202702

Further genes annotated to more specific terms (65):
MNDA, ARG2, HLA-E, PTPN11, LGALS9C, CEBPB, FOXP3, PDCD1LG2, XCL1, TNFRSF14, PLA2G5, SCRIB, PRKAR1A, GNRH1, PLA2G2D, RIPOR2, TYROBP, ZBTB7B, SPN, HAVCR2, LGALS9B, IHH, IL4I1, GLMN, FCGR2B,
MIR181C, TMEM131L, BTN2A2, GPNMB, LILRB2, CR1, PLA2G2A, BTLA, HLA-DRB1, LILRB4, ARG1, GAL, SDC4, TNFRSF21, SLC4A2, CD274, FOXJ1, SOX11, IL10, ATM, CDKN2A, VTCN1, TNFRSF13B, PLA2G2F, TARM1,
CD300A, CRTAM, CTLA4, HLA-G, LGALS9, RC3H1, TWSG1, VSIG4, BMP4, MIR185, LAPTM5, LST1, PRNP, VSIR, DLG5

GO term: negative regulation of mononuclear cell proliferation
Any process that stops, prevents, or reduces the frequency, rate or extent of mononuclear cell proliferation.
Identifier: GO:0032945
Parent terms: is a regulation of mononuclear cell proliferation; is a negative regulation of leukocyte proliferation
Regulates: negatively regulates mononuclear cell proliferation
Child terms with annotated genes: negative regulation of lymphocyte proliferation (66)
